Disease: autosomal recessive distal hereditary motor neuronopathy 10
Species: Homo sapiens
Database: Alliance of Genome Resources disease annotations
Description: An autosomal recessive distal hereditary motor neuronopathy characterized by distal muscle weakness and atrophy predominantly affecting the lower limbs and resulting in gait abnormalities and that has material basis in homozygous or compound heterozygous mutation in the VRK1 gene on chromosome 14q32.
Identifier: DOID:0081429
Synonyms: distal hereditary motor neuropathy, autosomal recessive 10; HMNR10; VRK1-related motor neuron disease
Parent terms: is a autosomal recessive distal hereditary motor neuronopathy
Evidence codes: IAGP association of genotype and phenotype

Associated genes (1):
- VRK1 (VRK serine/threonine kinase 1): implicated, IAGP
